PD229177
Homo sapiens, Probes & Drugs

Targets (6):
- TSHR (thyroid stimulating hormone receptor): biochemical pActivity 4.5
- ALDH1A1 (aldehyde dehydrogenase 1 family member A1): biochemical pActivity 4.4
- RORC (RAR related orphan receptor C): biochemical pActivity 4.45
- LMNA (lamin A/C): biochemical pActivity 4.45
- GAA (alpha glucosidase): biochemical pActivity 5.0
- POLB (DNA polymerase beta): biochemical pActivity 4.0
